pre-miRNA binding
Xenopus laevis, Gene Ontology annotations

Binding to a precursor microRNA (pre-miRNA) transcript, a stem-loop-containing precursor of microRNA.

Identifier: GO:0070883
Synonyms: pre-microRNA binding; precursor microRNA binding
Parent terms: is a RNA binding
Aspect: molecular function
Evidence codes: IEA electronic annotation

Genes annotated directly (2):
- tarbp2.L (TARBP2 subunit of RISC loading complex L homeolog): enables, IEA
- tarbp2.S (TARBP2 subunit of RISC loading complex S homeolog): enables, IEA
